# positive regulation of fertilization

Organism: Drosophila melanogaster
Source: Gene Ontology annotations
Aspect: biological process
Evidence codes: IMP mutant phenotype

Any process that activates or increases the frequency, rate or extent of fertilization.

Genes annotated directly (1):
- Iyd (Iodotyrosine deiodinase): involved in, IMP PMID:29764939

Identifier: GO:1905516
Synonyms: positive regulation of syngamy; up regulation of fertilization; up regulation of syngamy; up-regulation of fertilization; up-regulation of syngamy; upregulation of fertilization
Parent terms: is a regulation of fertilization; is a positive regulation of reproductive process
Regulates: positively regulates fertilization
